SERPINB7 (Homo sapiens): relations recorded in curated interaction databases

SERPINB7 interacts with ADSS2 (BioGRID) [PMID 33961781]; AGPAT1 (BioGRID) [PMID 33961781]; AMTN (BioGRID) [PMID 33961781]; ATP6AP2 (BioGRID) [PMID 33961781]; C18orf21 (BioGRID) [PMID 33961781]; C1orf35 (BioGRID) [PMID 33961781]; CCNC (BioGRID) [PMID 33961781]; CCR1 (BioGRID) [PMID 33961781]; CDK15 (IntAct/BioGRID) [PMID 28514442, 33961781]; CFAP298 (IntAct/BioGRID) [PMID 26186194, 28514442]; CHST10 (BioGRID) [PMID 33961781]; DDX19B (IntAct/BioGRID) [PMID 26186194, 28514442]; DEFB106A (BioGRID) [PMID 33961781]; DEFB106B (BioGRID) [PMID 33961781]; EPHX4 (BioGRID) [PMID 33961781]; FANCG (BioGRID) [PMID 33961781]; FOXJ3 (BioGRID) [PMID 33961781]; FTH1 (IntAct/BioGRID) [PMID 28514442, 33961781]; GABPA (BioGRID) [PMID 33961781]; GALNT9 (BioGRID) [PMID 33961781]; GDF5 (IntAct/BioGRID) [PMID 28514442, 33961781]; GOT1 (BioGRID) [PMID 33961781]; GUCY1A1 (BioGRID) [PMID 33961781]; HEY2 (BioGRID) [PMID 33961781]; IFNA4 (BioGRID) [PMID 33961781].
SERPINB7 interacts with KIR3DS1 (IntAct/BioGRID) [PMID 26186194, 28514442, 33961781]; KLHL11 (BioGRID) [PMID 33961781]; LRRC10 (BioGRID) [PMID 33961781]; MBNL1 (BioGRID) [PMID 33961781]; MCL1 (IntAct/BioGRID) [PMID 26186194, 28514442]; MKI67 (IntAct/BioGRID) [PMID 26949251]; MOGAT3 (BioGRID) [PMID 33961781]; NONO (IntAct/BioGRID) [PMID 28514442, 33961781]; NUDT3 (BioGRID) [PMID 33961781]; OR2A4 (BioGRID) [PMID 33961781]; PHF11 (BioGRID) [PMID 33961781]; PHF8 (BioGRID) [PMID 33961781]; PI4KA (IntAct/BioGRID) [PMID 28514442]; PI4KAP1 (BioGRID) [PMID 33961781]; PIGT (BioGRID) [PMID 33961781]; PINK1 (BioGRID) [PMID 33961781]; PLK2 (IntAct/BioGRID) [PMID 26186194, 28514442, 33961781]; POLR2L (BioGRID) [PMID 33961781]; PRSS16 (BioGRID) [PMID 33961781]; RANBP9 (BioGRID) [PMID 34383978]; RHBDD1 (BioGRID) [PMID 33961781]; RIPPLY3 (BioGRID) [PMID 33961781]; RNF115 (BioGRID) [PMID 33961781]; RPS19BP1 (BioGRID) [PMID 33961781]; SARAF (BioGRID) [PMID 33961781].
SERPINB7 interacts with SCGB1D1 (BioGRID) [PMID 33961781]; SELENOF (BioGRID) [PMID 33961781]; SFR1 (BioGRID) [PMID 33961781]; SLC37A4 (BioGRID) [PMID 33961781]; SOX2 (BioGRID) [PMID 34732716]; SSBP2 (BioGRID) [PMID 33961781]; SSUH2 (BioGRID) [PMID 33961781]; STX17 (BioGRID) [PMID 33961781]; TBC1D22B (IntAct/BioGRID) [PMID 28514442, 33961781]; TEFM (BioGRID) [PMID 33961781]; THAP4 (BioGRID) [PMID 33961781]; TRIM67 (BioGRID) [PMID 36215168]; VWA3B (BioGRID) [PMID 33961781]; ZC3HC1 (BioGRID) [PMID 33961781]; ZDHHC19 (BioGRID) [PMID 33961781].